# T cell, Lymphoid tissue, Colorectal Cancer

Organism: Homo sapiens
Source: CellMarker 2.0
Tissue: Lymphoid tissue
Condition: Colorectal Cancer

Marker genes (3):
- CD4 (CD4 molecule): review (PMID 34607897)
- CD8A (CD8 subunit alpha): review (PMID 34607897)
- CD3D (CD3 delta subunit of T-cell receptor complex): review (PMID 34607897)

Cell Ontology: CL:0000084
Papers: Distinct mutational profile and immune microenvironment in microsatellite-unstable and POLE-mutated tumors. Journal for immunotherapy of cancer 2021 (PMID 34607897)
